# Endothelial cell, Liver, Hepatocellular Carcinoma

Organism: Homo sapiens
Source: CellMarker 2.0
Tissue: Liver
Condition: Hepatocellular Carcinoma

Marker genes (3):
- VWF (von Willebrand factor): experiment (PMID 32269054)
- CDH5 (cadherin 5): experiment (PMID 32269054)
- VEFGB: experiment (PMID 32269054)

Cell Ontology: CL:0000115
Papers: Early Hepatic Lesions Display Immature Tertiary Lymphoid Structures and Show Elevated Expression of Immune Inhibitory and Immunosuppressive Molecules. Clinical cancer research : an official journal of the American Association for 2020 (PMID 32269054)
